Organism: Homo sapiens
Source: miEAA, miRPathDB GO Biological process mature

microRNAs (1):
- hsa-miR-148b-3p

microRNA set: negative regulation of mast cell degranulation
